# ephrin receptor signaling pathway (GO:0048013)

Organism: Caenorhabditis elegans
Source: WormEnrichr library GO Biological Process AutoRIF Predicted zscore
Set type: genes predicted for the term from their co-expression with genes already linked to it

Genes (200):
mig-10, cest-19, grdn-1, hst-3.2, W03G11.4, lin-17, Y43F8C.3, lad-2, Y64G10A.7, Y67D8C.9, lin-59, daf-19, set-19, unc-44, F10E7.9, F33G12.6, bam-2, Y39G10AR.11, rig-3, pac-1, B0198.3, sup-37, unc-13, ptr-5, C05E11.3,
F10G8.8, unc-80, W06H8.6, madd-2, syd-9, unc-36, ZK287.1, nhr-3, gbb-1, sup-12, gogo-1, atgp-1, unc-1, lrch-1, magi-1, syg-2, plx-2, unc-2, Y54G2A.26, alg-1, zag-1, let-526, ajm-1, unc-83, unc-41,
F47G4.4, ddr-1, nhr-1, syd-1, syd-2, pitp-1, F57A8.1, jph-1, C35E7.4, lin-14, zfp-1, F38B6.6, ctbp-1, scd-1, unc-5, F43B10.1, ceh-48, cbp-1, hda-4, T14B1.1, unc-79, plc-1, C29H12.6, egl-2, egl-30,
syg-1, dsh-1, miz-1, jac-1, spv-1, hlh-30, F42C5.9, toca-1, vab-3, C02B10.3, rgs-6, Y73F8A.5, unc-9, Y97E10AR.1, nep-21, F25F8.1, rig-1, ccb-1, che-3, ten-1, ttyh-1, cpna-5, jmjd-3.1, C11E4.6, ttx-1,
max-1, F54E4.3, zfh-2, ncam-1, cdh-9, mig-15, F28E10.1, eva-1, sax-3, dlg-1, pros-1, bug-1, sem-4, shn-1, apa-2, nrx-1, fln-2, tpa-1, apl-1, ptp-3, ldb-1, fmi-1, daf-3, clip-1, F11D5.1,
agr-1, T28D6.4, smp-1, R03H10.2, mig-38, rrc-1, dep-1, kpc-1, mapk-15, unc-70, egl-19, frm-3, unc-10, unc-18, ncx-3, mpz-1, unc-33, uig-1, cfi-1, fmil-1, dys-1, dgk-1, exc-7, sma-9, crb-1,
unc-6, F07A5.4, tln-1, unc-103, unc-73, nhl-3, jip-1, ttbk-7, nlr-1, hlb-1, ptp-1, nab-1, F54C8.6, sad-1, unc-16, slo-1, chts-1, ftt-2, acy-1, F26F12.3, cdh-1, tag-278, mig-39, zoo-1, K05F1.6,
jnk-1, dyc-1, gpb-1, rsf-1, ddr-2, attf-4, ltd-1, snf-1, tol-1, gid-2, inx-1, dip-2, aex-3, spc-1, rpm-1, rgs-1, wdfy-3, K09F5.6, hif-1, klc-2, ZK265.7, unc-53, ephx-1, clc-6, F32B5.7
